GO term: negative regulation of potassium ion transmembrane transport
Species: Canis lupus familiaris
Database: Gene Ontology annotations
Description: Any process that stops, prevents or reduces the frequency, rate or extent of potassium ion transmembrane transport.
Identifier: GO:1901380
Synonyms: down regulation of potassium ion transmembrane transport; down-regulation of potassium ion transmembrane transport; downregulation of potassium ion transmembrane transport; negative regulation of potassium ion membrane transport
Parent terms: is a negative regulation of potassium ion transport; is a regulation of potassium ion transmembrane transport; is a negative regulation of cation transmembrane transport
Regulates: negatively regulates potassium ion transmembrane transport
Child terms with annotated genes: negative regulation of potassium ion export across plasma membrane (5)
Aspect: biological process
Evidence codes: IEA electronic annotation

Genes annotated directly: involved in, IEA (4):
CAV1, KCNE5, KCNH2, NEDD4L

Further genes annotated to more specific terms (2):
KCNE3 NEDD4
